LMX1B (LIM homeobox transcription factor 1 beta)
Homo sapiens, ChEA3 tissue library, ovary

Content: genes co-expressed with the factor in samples of this tissue

Co-expressed genes (300):
TSSK1B, PRDM16, RP11-210L7.1, XXCOS-LUCA11.5, GALNT17, LFNG, EEF1DP1, AC083899.1, ALG1L11P, RP11-93O14.1, PFKL, FNDC9, RP11-680G24.4, MLNR, ADRA2C, RIPOR3, RPL19P11, LRRC71, MLC1, AQP12B, ZSWIM4, NPBWR2, ZNF513, ESPN, RUNX3,
ANP32CP, CTD-2105E13.6, PVALEF, RBBP8NL, ZDHHC19, PLEKHF1, PDE9A, AC012362.3, LTC4S, CFAP157, AANAT, PTGER1, MUC5B, MGRN1, TAS1R1, LCNL1, TNFRSF18, TCHH, RNF152P1, DIPK1C, RFX1, SLC34A1, CEL, CYP2D8P, AKT1,
PLXNA1, CLDN3, ZNF771, NRG2, LRFN3, RILPL1, SLC34A3, ITGB4, FLG, SLC19A1, MCF2L, PALM3, CHFR, SLC2A6, CRIPAK, ACVR1B, CRYBB2, PRDM15, LAMA5, LMTK1, HMGB3P3, EPS8L1, INF2, DGKQ, ALG12,
ADAM8, LRCOL1, EMC10, CLIP3, KRTAP10-2, SPAAR, DOK7, ATN1, ADGRL1, RP11-616M22.10, KLF2P3, SUSD2, TMEM175, CICP3, SCRN2, SLC12A7, RUNX1, SLC6A8, NCDN, SNX21, GATD3, PEX10, FSCN2, ENPP7P4, ZIC1,
CD276, FZD10, ENPP7P13, UCK1, RP11-348H3.2, MGAT3, RP11-346C16.2, EFEMP2, RP11-467M13.2, SH3TC1, ODAD3, OVOL3, DSPP, ZSCAN25, CICP14, COL6A1, GPR146, RP11-274B21.12, BRME1, ANKRD20A11P, LRPAP1, BRD4, COL6A2, DNAJC5, PTPRU,
ZNF628, CACNA2D2, TNFRSF25, DIP2A, H2BC20P, LRP3, MANF, RAMP1, SACK1F, NCOR2, ZMIZ2, KCNT1, PASK, DENND4B, TESK1, QTRT1, DTX2P1, SPDYE14, H4C14, GJC2, P2RY2, SECTM1, MRI1, TRIM46, MATN1,
DGKZ, BCL2L1, PCSK2, ULK1, PANK4, CC2D1A, H4C16, SRMS, BRF1, INTS1, CBX4, ABHD16B, NPEPL1, SIX5, RCBTB2, CUX2, FGFRL1, ZNF568, JAG2, TSPEAR, KCNJ12, IL4I1, VWCE, PLEKHG5, NOD2,
RHBDF1, MICALL2, WFS1, FCGBP, CELSR1, TMEM150B, SLC26A1, PLCH2, GNG13, MC1R, ZNF316, PHF2P2, ADAMTSL2, TMEM201, IRAK1, ELOA3P, LBX2, RPTOR, MYADML2, FAM43A, CASZ1, CCDC183, WDR6, SYCE1, PGAM2,
AVPR2, GAK, ARFRP1, RP5-979D14.1, RP11-114N19.5, CYP26C1, MTNR1A, NEURL2, HCAR1, ZBTB46, ENTPD2, WNK2, GU182351.10, ABTB1, LCN8, DCAF15, CTDSP1, MIMS3P, TRMT61A, ABHD17AP4, ZBTB45P1, UTP3, ASPHD2, GET4, TP53TG5,
MED26, ADCY5, MOB2, TBCD, ASPSCR1, ORAI1, TMEM79, PKN1, SCARF2, MYPOP, TMEM86B, RTEL1-TNFRSF6B, CLDN9, AC005034.2, SLC16A5, EIF3FP1, RP11-603B24.2, EPN3, SCNN1D, H2AC18, EP400, UNC5B, PLXNB3, NACC1, GLI4,
C1orf159, ZNF341, MTCYBP18, PGAP3, SPEG, IDUA, HACL2, CIMAP1C, CFAP410, TPO, SYS1, RP11-132E11.4, PDZD4, TAF4, SDK2, RPS5P3, TCEA2, TBL2, SLC6A10P, ABCD1, TYSND1, SLC29A4, CHPF, MN1, ACTG1P3,
HCFC1, UBQLN4, KIF1A, ARVCF, DUTP8, SLC66A1, NFIX, FRG2JP, KCNQ1, CRYBG2, SYNGR1, TCF15, TOLLIP, GMPPB, MIB2, FOXK1, FAAH, VWA1, LHB, CHST1, NOTCH1, NOXA1, TUBGCP2, RP3-393P12.1, POFUT2
